Nfatc3 (nuclear factor of activated T cells, cytoplasmic, calcineurin dependent 3)
Mus musculus, RegNetwork

Targets (232):
1700066N21Rik, 4930413G21Rik, 9630013A20Rik, Abca3, Abcf1, Actl11, Ank1, Ankmy2, Araf, Arl6ip5, Armcx1, AY074887, Bahd1, Bbs10, BC030336, Cacna1c, Capn11, Capn6, Ccdc22, Ccn4, Cdh11, Cgref1, Chd8, Chp1, Chp2,
Col16a1, Cox7c, Cry1, Csf2, Csrnp2, Cxcr5, Ddx3x, Dnajb6, Egln2, Ehbp1l1, Etv1, Evl, Evx1os, Fam181a, Fap, Fbxo2, Fbxw7, Fgf12, Fntb, Foxa2, Foxb1, Fsip1, Gja5, Glrx5, Gpld1,
Gse1, Gsk3b, Hcrt, Heatr3, Hey1, Hook3, Hoxa2, Hoxa5, Hoxb5, Id2, Ifnb1, Il1rapl1, Il2, Il9, Inhba, Ino80b, Kcnk15, Lifr, Lrrc41, Lrrc7, Mapk11, Mapk12, Mapk13, Mapk14, Med24,
Mir1898, Mir1899, Mir1900, Mir1949, Mir297c, Mir378b, Mir3963, Mir466q, Mir496b, Mir5100, Mir5101, Mir5114, Mir5123, Mir5131, Mir6238, Mir6341, Mir6369, Mir6379, Mir6394, Mir6404, Mir681, Mir706, mmu-let-7a-2-3p, mmu-let-7a-5p, mmu-let-7b-3p,
mmu-let-7b-5p, mmu-let-7c-2-3p, mmu-let-7c-5p, mmu-miR-1186b, mmu-miR-1934-3p, mmu-miR-1934-5p, mmu-miR-1b-3p, mmu-miR-1b-5p, mmu-miR-208a-3p, mmu-miR-208a-5p, mmu-miR-216b-3p, mmu-miR-216b-5p, mmu-miR-217-3p, mmu-miR-217-5p, mmu-miR-300-3p, mmu-miR-300-5p, mmu-miR-3097-3p, mmu-miR-3097-5p, mmu-miR-30b-3p, mmu-miR-30b-5p, mmu-miR-3104-3p, mmu-miR-3104-5p, mmu-miR-3106-3p, mmu-miR-3106-5p, mmu-miR-3107-3p,
mmu-miR-3107-5p, mmu-miR-335-3p, mmu-miR-335-5p, mmu-miR-3471, mmu-miR-34b-3p, mmu-miR-34b-5p, mmu-miR-34c-3p, mmu-miR-34c-5p, mmu-miR-376a-3p, mmu-miR-376a-5p, mmu-miR-376b-3p, mmu-miR-376b-5p, mmu-miR-376c-3p, mmu-miR-376c-5p, mmu-miR-449a-3p, mmu-miR-449a-5p, mmu-miR-449b, mmu-miR-449c-3p, mmu-miR-449c-5p, mmu-miR-495-3p, mmu-miR-495-5p, mmu-miR-543-3p, mmu-miR-543-5p, mmu-miR-5621-3p, mmu-miR-5621-5p,
mmu-miR-5624-3p, mmu-miR-5624-5p, mmu-miR-6537-3p, mmu-miR-6537-5p, mmu-miR-654-3p, mmu-miR-654-5p, mmu-miR-666-3p, mmu-miR-666-5p, mmu-miR-667-3p, mmu-miR-667-5p, mmu-miR-670-3p, mmu-miR-670-5p, mmu-miR-7b-3p, mmu-miR-7b-5p, Mtmr4, Napg, Net1, Nfatc1, Nfatc4, Nr2f2, Nr3c2, Olfr197, Or5h23, Or5h26, Or5m5,
Or6c66, Oscp1, Pan3, Pcbp2, Pcdh12, Pcdhb15, Pcdhb16, Pcdhb20, Pcnx3, Plekhg3, Pmch, Pou6f2, Ppm1d, Ppp1cb, Ppp3ca, Ppp3cb, Ppp3cc, Ppp3r1, Ppp3r2, Prmt8, Psma8, Ptgds, Ptgs2, Rgs16, Rnf113a2,
Runx2, Safb, Satb1, Scfd1, Setd1b, Slc25a21, Slc26a7, Slc4a11, Slc75a1, Smim3, Snw1, Spmip7, Synpo2l, Taf11, Tead1, Tmco1, Tmem14c, Tnf, Tnfaip1, Tnfrsf1a, Tnip2, Tom1, Trappc4, Ugt2a2, Uso1,
Usp3, Vdac3, Vim, Xrra1, Zeb2os, Zfp654, Zic4
